# H3K36me3_skeletal muscle myoblast_hg19_1

Organism: Homo sapiens
Source: Harmonizome dataset ENCODE Transcription Factor Binding Site Profiles
Set type: transcription factor binding site profile
Association: gene-transcription factor binding site profile associations by binding of transcription factor near transcription start site of gene in cell line
Measurement: transcription factor DNA-binding by ChIP-seq

Genes (1601):
TIGD2, DAPK3, TTTY10, ATP6V1G2, C1orf220, ATP5IF1, EIF1AY, AP3D1, GARIN5A, PEX14, SPOP, MIR1538, ZUP1, MRPS24, NSUN2, DND1, RAB41, LOC645434, NDUFS1, MIR939, PTPN9, HNRNPA2B1, MIR570, SNORA37, DCTPP1,
EID1, STOML2, SFMBT1, MSANTD4, UTY, LOC652276, EME2, SNX32, GADD45B, RAB40C, SNORA78, SIRT6, SDR39U1, ANAPC1, PRKAG3, ATG13, LOC284009, TFCP2, ZNF680, ALG1, ZNF558, ORC3, RMDN2, ACP1, TTTY16,
SLC1A7, MTG2, ZNF674, MIR218-1, SOX15, ERI2, MGAT2, TPRKB, HEATR5B, CAMSAP1, ZNF221, MIR92B, FUCA2, HDAC6, MIR4747, SNORD114-28, LMBRD2, PIN1, EPHB4, SNORD102, MIR27A, ZNF777, CDC34, SNORD114-18, EFCAB6,
ZCCHC3, PSME3IP1, CROCCP2, SPPL2B, MIR4658, AKAP8L, SMDT1, SCARNA5, KRTAP16-1, SGTA, MIR4639, MGME1, CCT3, MPDZ, PPP1R14B, HACL2, SNORD1C, PPP1R3D, TIAL1, RPL23AP53, GALT, MXD4, SCARNA15, C9orf43, NMB,
PCDHGA11, PTOV1, MIR4769, SUOX, DNAJC5, PCDHGB4, MIR3925, GNB1L, VAMP2, MCM2, MAMDC4, STARD5, SNORD47, GINS4, LPIN2, HYAL2, TRAPPC2L, FBRSL1, MIR4492, SEC14L1, MIR4653, CFP, POLR2M, SNORD36A, LOC81691,
BLID, NEMP2, MIR4748, HSPB1, UIMC1, BCL9L, HAPLN3, ZNF442, MIR4517, CDR1, FDFT1, POLD2, NOTCH3, BMI1, SNHG20, PTGES3, SHANK2, IBA57, TBC1D3F, TTTY11, LOC100505658, SNORD114-19, NSRP1, NUDC, SNORD114-23,
THAP7, COL4A2, EMC6, C3orf62, TPD52L2, MIR4688, MRPS34, GATC, SNORA31, TMEM132A, COL10A1, MRPS7, MIR23AHG, ZNF354B, GPRASP3, DKFZP586I1420, LINC00313, MIR4324, GARIN5B, LIPT1, MRI1, IER5, RTTN, IMP4, LATS1,
PIGM, UBN1, DCDC1, SNORA68, RPA4, GTF2H1, SRSF11, RNF213, LINC00515, ADM, HAT1, SNORD87, TUBGCP6, CGGBP1, NSDHL, ASB18, C3orf38, COMMD10, TMEM128, MIR103A2, NME6, MRPL52, F11R, GPAA1, NXPH4,
YDJC, COPS7A, GPC6, QPCTL, PKD1L1-AS1, CSNK1G1, SNORA11, PCDHGC5, NME3, SNORA41, DDX49, PQBP1, SUGCT, MED24, SNORD114-31, TMED1, ADAMTS12, MIR2277, TMED6, MID1, PTPN6, DHRS4-AS1, SDHAF4, RAB8B, BORCS8-MEF2B,
PHETA2, MIR7-1, MYH7, MIR483, NTAN1, MIR1182, DFFB, DNAJB7, SENP8, H3C6, ZNF490, DPH7, RNF167, GPX8, SOD2, DDX3Y, SLC38A7, ARL8A, NQO1, CNOT6L, MIR941-1, SIRT7, CUEDC2, RAB40A, GYG2P1,
ABHD13, SMUG1, RMDN3, ZCCHC8, GOT2, UTRN, MIR3130-2, YY1, JMJD8, AP5S1, BTBD19, SIX5, TOR1A, HSPB2-C11orf52, MIR4289, MKRN3, MSL2, BPGM, TIMM17B, PPIL1, PITPNM2, TSTD1, POLR3H, DUSP1, RPPH1,
LRRC40, SNORA49, CCDC61, NAA10, SBF2, RPL26, SCLT1, LZIC, SNORA67, NR2C2AP, MIR107, SNORD114-17, CENPB, THAP12, MIR21, MPI, SRRT, ELMOD3, ARHGDIA, EXOSC6, MRPL11, MIR3942, TNFRSF12A, MTRNR2L2, A1BG-AS1,
TTTY12, LETMD1, SNORA17A, PUSL1, MPLKIP, TIMM17A, PMFBP1, ARPC4, PHF23, TAS2R4, CYB561D2, PFAS, SKA1, RER1, LOC643923, SLC25A5, TPM1, ATP1B4, PCNX3, CASC3, IGFBP1, ZNF610, LINC01546, LGALS1, RPL13,
SNORD97, CIC, TMCC1, RDH10, POP7, SNORD66, NCOA5, MIR103B2, SNORD100, METTL6, SCAMP1, BRD9, CERK, BNIP1, DNAJB2, POU5F2, PARP9, CDKN2A-AS1, ATG2A, FSCN3, SH3YL1, GABARAP, FRG1, HILPDA, MIR1234,
DES, ID1, PAAF1, SAT2, RAD54L2, OR2S2, JTB, PER1, HCFC1R1, ADM5, POLR1H, ATP5PO, LRRC47, ATRX, DEPP1, ZNF596, ZKSCAN8, BBS1, LOC100287042, DOK1, USP37, PCED1A, ZNF428, CASP8AP2, SLC25A5-AS1,
CHML, TET3, ATP5MC2, UNK, IFNAR2, TNFSF13B, DSN1, EXO5, NT5C, RPH3AL, MIR3160-1, SEC23B, NSUN4, CD27, KCNJ5-AS1, C4orf33, RECQL5, IDH3A, SNORD20, TRAM1L1, SNORD1A, ARF5, ZNF771, ZNF785, PMF1,
MIR3944, EIF3L, SPRED3, S100A2, KCNK7, PSMA7, UQCRFS1, APOA5, GMIP, PLPP7, DERA, PIGY, UPF3B, SNORA27, ZNF787, MT2A, LOC727896, HARBI1, MIR3176, PURB, ELP5, TONSL, ZER1, ZNF175, LOC100506895,
CD226, PPP2R2C, PCNX2, BDKRB1, ITGB7, RRAS, BICRAL, JPT1, DPY19L1P1, MIR3928, SLC6A16, ZNF383, PSENEN, MRPS2, PEX1, PDK2, LPXN, LOC283693, SPAG7, CCT6A2P, MED18, MRPL20, DENND2B, TRIM46, PRPS2,
RBM48, SARS2, LLPH, RDH5, WBP2, KRT10, UPK1A, SREBF2, MIR4726, GLYR1, HSPB2, HPD, SNRPD2, UTP14A, MIR26B, EBP, ARHGAP39, ACAA2, GALNS, GALNT4, PFDN5, SLC49A3, UBE2V1, NDUFA6, UPF1,
CTXN1, MIR3136, TSPAN9, RNF10, UNKL, ZNF668, TMEM53, ENDOG, ZNF117, ASH1L, PIMREG, ANKRD36BP1, FOXD2, BYSL, DBNL, INPP5K, FZD6, ARHGAP1, MRPL50, ZNF556, SNORA52, BEND6, MIR4288, MIR1306, RBKS,
ZNF682, ZSCAN22, LIMK2, SNORD10, ZNF322, CRYGS, DPRXP4, PIP4K2B, OXLD1, LMF1, CHMP1B, MIR1914, NEAT1, PSMD8, TNK2, DPP3, FN3KRP, MYO9A, KCNJ14, FBXL6, MIR3160-2, HMGN4, PRDX5, ZNRD2, SNORD35A,
ARSG, FCRLA, GRWD1, SDF4, JMY, SS18L1, KBTBD7, SERPIND1, MIR33A, DDX23, PSMD9, TMED8, OSTC, FBXW4P1, RTL8C, SNORA4, DGCR11, ACKR4, PGLS, FDXR, CLASP1, MIR634, MYG1, TRIP13, HOMEZ,
TCEAL9, ECHDC3, ARL6IP4, STARD3, TSG101, FKBP1AP1, TAB1, MIR4757, SNHG9, ZNF628, LOC729609, UBTF, GTPBP6, MIR3193, PPCS, COA4, SLC52A2, MIR4458, HINT2, SNORA16A, C20orf96, SNORD15B, TOR1AIP1, ZNF594, SPRY4,
GCC1, ASPSCR1, SNORA15, MTNAP1, DDX56, ZNF137P, BRF2, FBXO48, CAPN2, ZNF597, TRIM65, RPL14, SIPA1L2, SNORD91B, FLVCR2, MIR628, FBXO4, CCDC85B, TSACC, PNO1, MIR22, RHBDD1, TIGAR, CRYZ, SAP25,
ITPKC, DGLUCY, ARPC3, WDR89, GSDMB, KAZALD1, MIR4777, MRPL10, ZNF584, RNF114, DYNLT4, MAB21L2, SYF2, NAP1L3, ENOX1, POMZP3, SPEF1, LAT, R3HDM1, PLAC8, KRABD2, TMEM240, CFL2, SNORD78, LINC00685,
ACTR1A, MIR941-2, COQ4, VPS28, S100G, FBXO5, ZNF513, FKBP2, SPATA25, CFAP20, LIG4, TEN1, TOE1, RHOA, GRAMD2B, SNORA44, ANO8, SAC3D1, ZNF577, HCG25, PIGN, SNORA60, QRICH2, SNORD1B, CETN2,
NOLC1, MBD2, BCLAF3, PSMB8, SNORD52, MIR4764, SCARNA1, SIDT2, DGCR2, SMCR5, SNORD76, AKT1S1, GDPD2, NOP53, UBB, XRRA1, GPS1, NMT1, ZNF766, SNAI2, MIR4800, ARPC4-TTLL3, VPS18, NBPF10, GP1BB,
SHKBP1, PRPF39, LIME1, HASPIN, RECQL4, TANC2, RNU12, IMPDH2, LOC284023, CCDC142, SLC25A11, SPOUT1, NFKBIL1, TMSB10, TUFM, MIR3120, PRKCSH, DNAJC7, RRAD, PAXX, CRELD1, SFR1, SOAT2, MIR1-2, ACAP3,
ZNF124, LRRC14, MRPL14, BOLA1, DNMT1, MIR3936, SNORA75, ROCK1P1, TRAPPC2, MIR3173, SOWAHD, LRRC75B, MIR4718, SNORD114-27, STXBP4, IP6K1, PARP2, MIR555, RABEP2, TRIM56, MIR663B, PNKP, MOB4, TCTN2, SNORD46,
WDR24, PHLDB3, TTTY14, DEPDC5, C19orf33, MIR941-3, SNORA17B, CANT1, PPP5C, CLNS1A, DCAKD, ZNF8, LOC100288778, MAP4K2, TMEM106A, TP53I3, SMARCB1, ZNF532, LOC100129027, COLGALT1, MDH2, SCRN3, MSGN1, SNORD114-16, BEX4,
GPN3, POP5, A1BG, CTSZ, NAA60, AKIRIN1, TCTA, TYK2, HMGN3, MIR3198-2, GRK4, ARHGEF6, RNMT, ST20-MTHFS, SNORA10, DCAF13, RAB3D, BAP1, STYXL1, SNORD38A, LOC100506548, KDM6B, ZNF429, RTKN, POLR2H,
MIB2, PGBD5, SNORD114-26, SPHAR, SASH1, AKR1A1, USP9Y, FOXRED2, SNORD68, H2AC15, MIR663A, RBM23, COA3, IMPA1, TPST1, UPF3A, MIR423, TTC31, COX11, TRAPPC5, TROAP, NKIRAS2, ZNF271P, VMA22, SNORD34,
ZNF264, MIR301B, MIR186, HINFP, METTL17, WDR97, FKBP14, KCNE4, TSSC4, PCDHGA9, FECH, FAM13A-AS1, NSMCE4A, SMPD4, TBC1D17, TP53BP2, TOMM6, MRC2, MIR638, PTRHD1, ARFRP1, SAP30BP, GAS6, DNAH1, SLC12A6,
PXDNL, LOC100506844, TTC39B, ELMOD1, SLC25A2, SNORD91A, TMEM63B, TAX1BP3, MIR23A, VPS11, MIR4685, CRK, MTFR1L, MIR580, THOC6, MYLK2, POLI, VPS4A, FKBP5, RPL39, IFNE, SNORD117, DNAJC21, RPUSD1, C1orf74,
RELCH, TNIP1, TARS2, RAB5B, SCAMP3, RNF224, HMGXB3, VEGFB, EMP2, GNPTG, INO80B-WBP1, SNORD83B, FAM216A, MIR4273, ST3GAL3, RSL1D1, FCMR, SCRG1, SNORD44, UBALD2, SNORD57, ASMT, SUCLG2, ZNF528, SAMD1,
SRPRA, SLC51B, ARL4D, THEM4, LCA5L, ZNF620, RNF130, SNORA26, RPL23AP64, LOC100128714, DVL2, CALR, SNORA5A, PLCXD2, CYCSP52, CSRNP2, CEP44, BGLAP, LOC100506469, VCF1, LOC145474, ERCC2, ITGB2, MIF4GD, SNORA33,
ZNF256, NOP14, SNORD65, TCEAL7, DPH3P1, PANK4, SNORA64, UCKL1, SETD1B, EWSAT1, PRR34, BICDL3P, PURA, DPM2, CAVIN3, COA6, RPL30, CENPN, SNORD35B, CTHRC1, RPL36AL, ACOT2, SLC2A4RG, MIR4721, C3orf49,
FARSA, LPP, C1RL, FHDC1, FCER1G, TECPR1, MIR101-1, ZNF773, RBM4, CEP104, KANK2, PPP1R15A, SDC4, MIR4730, LOXL3, PI4K2B, ARMC5, SNORD23, RFNG, SLEAR, KTI12, S100A11, ZNF446, MYH1, DCK,
SLC40A1, YPEL3, SF3B5, MIR24-2, ZNF750, C8orf76, SCARNA17, SPATA31G1, RPS8, TULP3, EHBP1L1, CUEDC1, UNC13B, AQP1, SNORD79, ANGPTL8, RPS28, MIR4657, ORMDL3, RAB3GAP1, GGT1, SNORA71E, TIGD5, LBX2, MIR3618,
SLC31A1, TMPRSS11D, KISS1, GPR153, SDHAF1, NR1I2, MIR296, COXFA4, ERVK13-1, HSPA5, SNORA69, SNORD53, TUBGCP2, FBXO8, STBD1, EXOC7, NKX3-1, VPS16, SNORD77, MSL3B, ATP5ME, BICD1, BORCS8, CHTF18, HLA-E,
ST3GAL5, SNORD114-22, PPP2R3B, TGFB1I1, SNORD36C, FKBP10, HS3ST5, CTC1, ZNF213, GPATCH11, AVPR2, ZNF530, GSPT2, IGFLR1, SLC5A2, SCRIB, CATSPER1, MIR4751, MIR3167, NAP1L5, MIR298, INTS2, EEF1B2, ZFP91, TMEM131L,
PTPRCAP, MT1X, HPS5, NEDD4, MYL5, SNORA81, SNORD114-21, DMWD, POLR2I, VEZF1, IL6, FAM89B, ZNF586, SLC25A17, CLDN5, PDF, MIR4271, TOM1L1, MIR4749, COX7A1, PDXP, TIMM22, MMS22L, SUSD1, CTDNEP1,
MIR4746, NELFCD, MIR4667, MIR3940, MIR486-1, PLEKHG5, SCAF1, GTF2F1, ZNF552, ZNF493, DNM2, SCN8A, WRAP53, PSKH1, TSSK4, HUS1, ID3, CCDC106, YJEFN3, CD24, ZNF76, TAS1R3, TUSC2, RHOBTB2, AMDHD2,
MIR4489, PRAF2, PTPRA, LZTS1, IKBKG, MAF1, ADRM1, SLC39A5, HEXIM2, BUD13, CIRSR, TAF8, UBE2M, NOP10, LRRC46, CDK3, MIR3671, ARMH1, TAPBPL, OTUB1, LINC00161, LINC00111, CISD3, NADK, TEN1-CDK3,
ADO, NUDT13, PMS2, CSGALNACT2, MIR4706, SNORD17, SHARPIN, FGF1, ABHD11, ZNF646, ATP9B, MIR3648-1, EPC1, CFAP44, MIR2114, BABAM2, OIP5-AS1, BBC3, HSPA13, INO80B, RAD23A, MIR4503, SLC45A1, SNORA70E, IL11RA,
ZNF417, RPL7L1, MEN1, SNORD114-29, MIR3148, MRPS5, CHMP2A, LPP-AS2, SNORD80, ZNF880, ISY1-RAB43, DHRS4, CYSRT1, MIR3130-1, PHAF1, PEX39, RPP25L, RRP7A, MIR4738, BRICD5, MIR937, SPAG8, SLC75A1, GABPB2, HSD3B7,
ISY1, SNORD114-24, TPX2, UBE2W, EDF1, FBRS, HOOK2, SEPHS2, SDF2L1, BTF3L4, GPX7, MIR320C1, GLIS2, FIBCD1, POLE3, ACOX1, LINC00273, MIR548AD, KMT2D, TBCC, MIR671, NUPR1, TBC1D3, SNORD88A, KBTBD6,
CMTR2, C19orf25, MIR643, LOC100131691, DUSP23, SNORD50A, HOXB3, H2BC15, CLPTM1L, U2AF1L4, ANKRD54, ATP2A1, KCNB1, SPCS2, POLR2E, CYBC1, C12orf57, RETSAT, ENTREP3, DUSP3, NBPF15, FANCG, MIRLET7C, AVPI1, AURKAIP1,
CENPI, TTTY15, SNORA66, SSR2, FSTL3, COPRS, ZFY, DENND4B, SHLD2, MYMK, UTP14C, RDH14, NDUFA7, ZNF669, SRXN1, MIR4766, ATAD2, PEAK1, TRIT1, CXXC5, HIKESHI, TAMALIN, LSM7, PMF1-BGLAP, SCAF8,
CNTD1, MIR589, SNORA11B, KPNA1, ANXA11, RAD9A, BTBD6, CPT1B, DNAH3, SH2D6, MRPL15, BAX, GP1BA, MPP4, MYBBP1A, TIGD6, PSMB6, ZNF408, RING1, GPX2, NEK3, SNORD21, MPHOSPH9, TUBA4B, SNORD99,
PHF11, SNORD33, EHMT1, FOXRED1, CTSK, ZFAND2B, GDPD3, PDPK1, MORN1, TMEM147, LOC401320, ZGPAT, ARGFXP2, CCRL2, TMED4, HRAS, INAFM1, GLRX3, IDH3B, EHD2, MIF, ZNF414, SKP2, RTL3, SNORA63,
FZD2, TSR3, BIRC6, OFD1, PSMG3, SNORD38B, INF2, CHEK2, ABLIM1, LOC285593, TMEM95, CMC2, SPTAN1, ZFP91-CNTF, LAG3, MED11, MIR3122, KRTCAP2, GPR39, RNF151, SF3B4, MICALL1, MIR4745, SNORD93, MIR658,
GABPA, NPRL2, ZNF708, UBA52, ODAD3, NEK9, MIR4633, SH3GL1, TOMM5, NUCB1, MIR3184, FLJ42393, TECPR2, POGLUT3, TMX1, GARIN1A, MIR659, ELN, DNASE1L2, RNF214, NDUFV1, RPS2, NSUN5, ARF6, FBXL12,
ARHGAP4, RTL10, PSPC1, TMEM141, RPS27, SIPA1, PSMC3IP, ALDH16A1, PMS2CL, NRSN2, TADA3, H1-8, SNORD139, PNMA8A, UVSSA, MIR3687-1, SLC13A3, SMIM26, MIR941-4, FKBP11, MIMS1, HOXA5, SNORA24, SNORD114-30, RARS2,
PLIN3, SF3A2, COIL, NLRP10, GPX1, HOXA9, SNORD83A, HOXB2, MIR1237, TRIAP1, ECHS1, VHL, HYAL3, ATP5PF, RFLNB, CCDC137, ST20-AS1, EMC3, NFAT5, INKA1, FIBP, PRECSIT, ZNF511, AKIP1, DTX3L,
RBM42, MIR1908, RFX3, RALGPS2, EAF1, MRPL48, GBA1, PPP1R12A, TMCO1, ZNF876P, TBC1D15, SNORA62, RPS21, NIBAN3, RIN1, LOC653513, NAA80, SNORD32A, ATN1, MIR4754, TUBB4B, TYW3, MIR553, MGC16142, ID2,
HOMER2, SNX16, RSPRY1, NLGN2, SNORD95, RPS5, CCL20, RIN2, SUMF2, DCLRE1C, ATP10A, PDRG1, MLIP, GFER, USP51, MIR647, ELAVL1, MIR130B, MIR4304, ERRFI1, PGP, SCYL2, GPC2, TCN2, PSMB5,
TRUB2, ATXN7L1, PIH1D1, SNORA22, GINS1, ZNF136, SNORA72, ZNF593, LOC100652768, TAS2R20, HTR1D, ISOC1, MIR214, SNORD88B, SRF, EPN1, PPP1R37, SNORA58, RACK1, PDCD5, MIR766, WNK4, FTH1P3, ACYP1, DPM3,
GOLGA7, RNF185, SLMAP, GALC, NASP, TRMT112, EIF1B, CYB561D1, SNORD51, MIR206, NRF1, CATSPERQ, SNORA61, LRRC27, SCARNA20, GPRASP1, ZRANB3, CHIC2, TMEM185B, CENPO, MYPOP, L3MBTL2, SHOC1, LENG9, CHD3,
PCED1B, DNAJC24, OR2F2, MMP14, ARL2BP, SNORD138, VKORC1, C22orf39, TUBB1, CXCL2, SMAP1, ZNF791, RGS2, LAMP1, PROSER1, DLEU2L, DNAH5, CDC23, ZNF418, ZIK1, ADAMTS13, SUV39H2, RPL36, PHF7, LOC730668,
HAUS1, MRPL28, ORC2, COQ8B, ZMYND12, AIMP2, LOC148413, TIMM10, CIAO2B, SNX5, SCARNA16, SNORD75, SCARNA2, WBP1, DNAJC4, SNORD114-25, PES1, SRD5A1, TXLNGY, VXN, C19orf53, SNORD81, BLOC1S4, MIR196A2, ABCA7,
PNPLA6, RFXANK, HSCB, MIR1248, HIRA, RCC1L, TAS2R10, UCKL1-AS1, B3GALT6, LRRC66, ENC1, CUL2, EXOSC4, CCT6A, PSPH, TTLL3, THAP7-AS1, PAQR4, SNX27, BCORL1, ATP5F1A, ATP8B1, COX6A1, GGA3, POLDIP3,
ZNF132, CINP, PLEKHG3, ANTKMT, PLEKHJ1, HERPUD2, SNORD56, MIR637, AMT, ASPN, GLUD1, JMJD6, ATP13A1, SNORA5C, SOX8, TXLNB, FAM174C, PPM1G, BIRC5, BTG2, SCAPER, HSPB7, RGL2, CES2, HCCS,
CD68, ANKRD2, NIPSNAP2, MED20, MRPL53, VAMP1, MRPS12, SUPT4H1, ZNF581, GBA1LP, ZSCAN31, DUSP2, GTF3C2, THOP1, STON2, GPRIN1, ZNF189, EEF1D, ESR2, METTL23, SYDE1, UNC119B, TMEM120A, SNORD88C, SNORD55,
MTMR3
